GO term: transcription by RNA polymerase III
Species: Sus scrofa
Database: Gene Ontology annotations
Description: The synthesis of RNA from a DNA template by RNA polymerase III, originating at an RNAP III promoter.
Identifier: GO:0006383
Synonyms: transcription from Pol III promoter; transcription from RNA polymerase III promoter
Parent terms: is a DNA-templated transcription
Child terms with annotated genes: transcription initiation at RNA polymerase III promoter (21); termination of RNA polymerase III transcription (12); 5S class rRNA transcription by RNA polymerase III (3); snRNA transcription by RNA polymerase III (9); tRNA transcription by RNA polymerase III (6)
Aspect: biological process
Evidence codes: IBA biological aspect of ancestor; IEA electronic annotation

Genes annotated directly (3):
- POLR1D (RNA polymerase I and III subunit D): involved in, IBA; IEA
- BRF1 (BRF1 RNA polymerase III transcription initiation factor subunit): involved in, IBA
- GTF3C6 (general transcription factor IIIC subunit 6): involved in, IEA; IBA

Genes annotated directly: involved in, IEA (13):
GTF3C2, POLR3D, POLR2K, POLR3F, POLR1C, GTF3C3, POLR3A, POLR2F, POLR3GL, POLR3C, POLR3G, POLR3E, POLR3B

Further genes annotated to more specific terms (20):
- A0A287BNZ4
- A0A8W4F929
- A0A8W4F9T1
- BDP1 (B double prime 1, subunit of RNA polymerase III transcription initiation factor IIIB)
- ELL (elongation factor for RNA polymerase II)
- GTF3C1 (general transcription factor IIIC subunit 1)
- GTF3C4 (general transcription factor IIIC subunit 4)
- GTF3C5 (general transcription factor IIIC subunit 5)
- ICE1 (interactor of little elongation complex ELL subunit 1)
- ICE2 (interactor of little elongation complex ELL subunit 2)
- LOC100156985 (DNA-directed RNA polymerases I, II, and III subunit RPABC5 pseudogene)
- POLR2E (RNA polymerase II, I and III subunit E)
- POLR2L (RNA polymerase II, I and III subunit L)
- POLR3K (RNA polymerase III subunit K)
- SNAPC1 (small nuclear RNA activating complex polypeptide 1)
- SNAPC3 (small nuclear RNA activating complex polypeptide 3)
- SNAPC4 (small nuclear RNA activating complex polypeptide 4)
- SNAPC5 (small nuclear RNA activating complex polypeptide 5)
- TPST1 (tyrosylprotein sulfotransferase 1)
- ZC3H8 (zinc finger CCCH-type containing 8)
